Cell type: lung megakaryocyte, lung
Species: Homo sapiens
Database: Human Reference Atlas ASCT+B tables
Located in: lung connective tissue
Organ: lung

Gene markers (4):
GP1BA, ITGA2B, ITGB3, PF4

Protein markers (3):
- ITGA2B (integrin subunit alpha 2b)
- PF4 (platelet factor 4)
- ITGB3 (integrin subunit beta 3)
